HuBMAP ASCT+B Annotations
Organism: Homo sapiens
Source: Harmonizome
Anatomical structure and cell type biomarker annotations from the HuBMAP ASCT+B tables

Brain_CT2_COP 41: OPALIN
Kidney_CT1_Mesangial Cell: ITGA8, PDGFRB, PIEZO2, POSTN, ROBO1, SYNPO2
Brain_CT2_DLNP 91: CD200R1L, TRIM22
Placenta_CT1_pericyte: ACTA2, CSPG4, DES, PDGFRB
Spleen_CT1_Platelet: GP9, ITGA2B, PF4
Brain_CT2_DLNP 94: CD200R1L, ROBO3
Brain_CT2_Epen 67: ADGRD2, DTHD1
Brain_CT2_Fbl 26: COL15A1, SLC6A20
Brain_CT1_monocyte: FCN1
Brain_CT2_Per 22: SLC19A1
Brain_CT2_Fbl 31: BNC2, PTGDR
Brain_CT2_COP 37: BCAS1, GPR17, PRRX1
Brain_CT2_Fbl 25: LTBP2, TBX18
Brain_CT2_Fbl 24: BMP5, C7
Brain_CT2_Fbl 27: ABCA8, FMO2
Brain_CT2_COP 43: MOBP, SLC5A11
Brain_CT2_COP 75: C1QTNF5, FOLR1
Brain_CT2_VendVC 16: MECOM, TRPM6
Brain_CT2_Mgl 12: F13A1, MRC1
Brain_CT2_Fbl 29: BMPR1B, EBF2, SLC2A1
Brain_CT2_VendPLVAP 13: PLVAP
Brain_CT2_Mmb 331: PITX2, SEMA3C
Brain_CT1_B cell: MS4A1
Brain_CT2_Mmb 329: FBXL7, PRLR, SIM1
Brain_CT2_COP 39: TF
Brain_CT2_Per 23: ASPN, SLC6A12, SLC6A13
Eye_CT1_telocyte: CD34
Brain_CT2_Per 21: COXFA4L2, RERGL
Brain_CT2_Fbl 28: C7, COL1A2, FBLN2
Brain_CT2_Fbl 30: SLC5A5
